# ZNF502 (zinc finger protein 502)

Organism: Homo sapiens
Source: ChEA3 tissue library, skin
Content: genes co-expressed with the factor in samples of this tissue

Co-expressed genes (300):
RP11-88H1.1, RP11-108M12.2, SMIM43, RP11-144C15.2, OR7E66P, RP11-741G21.1, AC079305.5, BTF3P8, RP11-267N12.2, COX6B1P4, KRT18P10, ALKBH3, PHETA2, RPL17P11, OR7E55P, RRP9, THAP2, TXNP2, KRT18P11, FAIM, KRT18P3, ZNF32, RP1-91J24.1, AP000361.2, CTD-2561J22.3,
SMARCE1P2, RP11-536C10.12, KRT18P37, CATSPER2, TXNL4B, RPS15AP24, RP11-546B8.3, EID2B, IFT43, C4B_2, IKBKE, SLU7, GTF2IP7, RBFA, GJD4, RPS23P9, NBPF26, GART, MICU3, COX6A1P3, RPL35AP26, AC020983.5, KRT18P55, EIF4BP8, AC016142.1,
AC104981.1, AL133335.1, TRIM2, RP11-422P24.9, RP11-687F6.4, CCDC28A, RP11-295P22.4, BP-2168N6.1, ZNF486, RP11-67P15.1, OR7E38P, RPS26P21, DEFB122, ILDR1, BANF1P4, MATN3, RP11-36C20.1, FUCA2, RRP36, TACO1, EIF4BP6, OR10V3P, SEPTIN12, CENPBD1P, KRT18P4,
RP11-115L11.1, WDR45, RP13-582O9.6, CENPS-CORT, RP11-38G5.3, RPL21P71, RPL30P11, IMPG1, CTC-498M16.3, DXO, C12orf71, C4B, AC055733.1, IFT172, TNXA, ANKDD1A, RPL21P134, RAC1P1, AC010412.1, AC022405.1, RP11-227H4.1, AC128677.3, RP3-481A17.1, DPH7, ALG2,
ATOSB, VAMP4, LENG1, RP11-428G5.7, ERICH5, CTD-2192J16.20, RPL21P65, PHOSPHO2, QDPR, PBOV1, PIGFP3, RP11-1082L8.1, RP11-270L13.1, RPL7P26, RP11-250H24.6, DPY30, C19orf44, RPL34P34, AP001052.1, RP11-325E5.4, GINM1, CCL15, CTD-2290C23.2, HACD1, FAM161B,
RP11-632K21.3, PSMG1, RP11-388M20.7, AC004383.3, RP11-767N6.2, AC007163.1, AC005336.5, IL10, XXYLT1, TAFA2, ATAT1, AC011742.3, AANAT, OR7M1P, STAG3L1, TFIP11, KRT18P41, AMD1P1, POLR3GP2, PRAM1, WDR83, MYBPC3, LRRC47, PRRX2, C1QBPP2,
HNRNPA1P41, GCSAML, SQOR, ALKBH4, AC017081.1, AC017081.3, RPL9P18, RP11-571M6.15, RP11-720N19.1, NDE1P2, JMJD8, TRMT2B, NFXL1, AC011380.8, PIGF, MCU, TMEM239, TMEM219, RP11-709A23.2, MTIF3, KIRREL3, ZNG1E, RP11-357G3.2, EIF4BP7, NCAPGP1,
VN1R2, VENTX, ESRRB, YWHAEP7, ASIC4, RPL36AP48, PMCHL1, RP11-178L8.1, AL137860.1, TMCO1, RPL7AP30, TMUB2, UBE2D3P3, SLIRP-OT1, RP3-472M2.2, ZNF28, AIMP1P2, RP3-355L5.3, CLU, AF146191.1, AC027612.6, SUGT1P3, UBXN2B, AL365181.1, ZP2,
USP9YP4, ARMH2, JRKL, RP11-819M15.2, EIF3EP2, DTNBP1, PIGC, MROH7-TTC4, AC125232.1, TMEM208, RGN, RP11-562A8.1, HNRNPA1P45, SLC38A3, ELF2, RP5-862P8.3, GLRX, FARSB, PHKG2, LACTB, RP11-331G2.6, RP11-365F18.1, RPL23AP24, CISD1, MRPS9,
BOLA2P1, MED10, MYL6P1, RP11-502F1.2, RARRES2P4, AC092651.1, PGAM2, SYT10, UQCRBP1, BLVRA, BTF3L4P4, TIMM8B, BZW2, MYL12B, HSPE1P13, ZNF415, AL590235.1, AC109829.2, HSPE1P26, LY6G5C, UBE2Q2P12, CTC-451P13.1, GPAA1P2, RP11-449H3.2, RP11-136I13.1,
RP4-687K1.2, RPL23AP26, AC012501.3, PSG5, ZNF354A, ECI1, CYP4V2, CCDC142, AP4M1, SPACA7, CTD-2061E19.1, SLC22A15, PHLPP2, BSND, RPL17P22, RP11-310N16.1, NPM1P5, NPIPP1, RP11-122G18.7, LRRC7, KCNE2, SETP10, VDAC2, NDUFS6, PPP1R11,
SRP72, RBPMS, ZNF540, KRT18P59, RPL23AP57, AL049794.1, CAMK2D, MRPL2, ANAPC1P1, CTD-2377D24.2, RP11-205M3.1, RPL3P9, RP11-215A21.2, RP11-621K7.1, SLC25A53, HDDC2, PMS2, RPL21P119, CHURC1-FNTB, MED15P9, CHML, CEACAMP11, SLC30A3, MIA2, HNRNPH2
